Organism: Homo sapiens
Source: Enrichr library Enrichr Libraries Most Popular Genes
Set type: genes that appear most often in gene set libraries or data types
Resource: http://amp.pharm.mssm.edu/Enrichr

Genes (104):
LOC439994, ULK1, LOC645513, SP3, ZNF717, PALS2, H2BC26, PPIL6, ZNF688, FYTTD1, MIR21, NOTCH2NLA, MROH8, TYW1B, TGOLN2, SRSF8, SEPTIN7P9, FAM185A, GARIN5A, TAF6, KAT2B, TAF3, H2BC15, CCDC142, ZNF322,
MAST2, ZNF628, ZNF335, SNORD18A, RAET1K, ZNF428, SNORA14B, H2AC14, H2BC12, LAPTM4B, KCNAB2, JAZF1-AS1, AP5B1, FAM117B, CDYL2, ZCCHC14, SLF2, CDK11B, MTARC2, TRAF5, RPL23AP82, ZNF815P, MLST8, WBP1, LOC100507462,
TVP23B, PLOD3, CDK11A, ISY1-RAB43, GPAT3, SNORA48, SLC71A2, CDC25A, PSMB2, ALDOC, ABCE1, WASH2P, KPNA3, HSD17B7P2, FUT2BP, ZNRF2P1, RNF19B, SNORD68, RUSC1-AS1, SLC71A3P, ZNF658, GTF2A1, ASXL1, TYW1, PIGB,
SNRPD3, PTMA, ING1, CDCA2, CTDSPL2, LOC100505854, WDR70, ZBTB44, ZNF587, FIBCD1, SLC6A6, RO60, CIDECP1, ISY1, PCDHGB7, SPEN-AS1, GPN1, UNK, GLIDR, ZFAND3, YIPF6, CNNM2, NUP153, JADE2, CPEB2,
SNX25, YJU2, NPRL2, CT62

Gene list: ENCODE Histone Modifications 2013
